L-cysteine transmembrane transport
Schizosaccharomyces pombe, Gene Ontology annotations

The directed movement of L-cysteine across a membrane.

Identifier: GO:1903712
Parent terms: is a L-cysteine transport; is a L-alpha-amino acid transmembrane transport
Aspect: biological process
Evidence codes: IEA electronic annotation; ISO sequence orthology

Genes annotated directly (2):
- SPOM_SPBPB10D8.01 (cysteine transporter): involved in, IEA
- SPOM_SPCPB1C11.03 (cysteine transporter): involved in, ISO
